Disease: mandibuloacral dysplasia type B lipodystrophy
Species: Rattus norvegicus
Database: Rat Genome Database disease ontology annotations
Description: A mandibuloacral dysplasia that has material basis in compound heterozygous mutation in the ZMPSTE24 gene on chromosome 1p34 and that is characterized by postnatal growth retardation, craniofacial anomalies such as mandibular hypoplasia, skeletal anomalies such as progressive osteolysis of the terminal phalanges and clavicles, and skin changes such as mottled hyperpigmentation and atrophy. The lipodystrophy is characterized by generalized loss of subcutaneous fat involving the face, trunk, and extremities.
Identifier: DOID:0081129
Synonyms: lipodystrophy type B associated with mandibuloacral dysplasia; MADB; Mandibuloacral Dysplasia with Type B Lipodystrophy
Parent terms: is a autosomal recessive disease; is a mandibuloacral dysplasia; is a lipodystrophy; is a Craniofacial Abnormalities
Evidence codes: ISO sequence orthology

Genes annotated directly (1):
- Zmpste24 (zinc metallopeptidase STE24): ISO from CTD; ISO from OMIM; ISO from ClinVar PMID:17576681
